Curated Gene Ontology annotations of one organism
Evidence codes: ISS sequence or structural similarity

mitochondrial inner membrane (cellular component, GO:0005743)
- MT-CYB (Cytochrome b): located in, ISS

Organism: Sminthopsis psammophila
